Signature: Esophagus_Joshi06_129genes
Species: Homo sapiens
Database: GeneSigDB
Description: Table 3. One hundred twenty-nine genes whose increased expression was associated with progression of dysplasia
Tissue: Esophagus
Study organism: Human
Platform: affy_U133A
Source paper: PMID 16818663, Table31

Genes (106):
ABCA1 ADCY2 ADGRB3 AFF2 AGPAT3 AJAP1 APBB2 ASTN1 ATP12A ATP5MC2 BAX BCAS3 BLZF1 BRAP C2CD2L CADPS CASP2 CDC14B CDC25C CDC42 CDH9 CHAT CIDEC CMKLR1 CNR2
COL1A1 CRP CTAG1B DARS1 DCT DLG3 DST EGR4 EPHB1 F2RL2 FBXW10B GBA3 GEMIN7 GLIS1 GP2 GP6 GPR15 GRIN1 GTF2A1 HMHB1 HSD11B1 IKZF1 IL9R INHBB KIDINS220
KRT85 KRTAP5-8 MAS1 MBP MET MPRIP MTAP MTMR3 MYBPC3 MYO1B MZF1 NFATC4 NFRKB NPPB NR4A3 ORM1 PHEX PNLIPRP2 PNOC PPARA PRDM10 QTMAN RAMP3 RASL11B RDX
RET SEMA4F SERPINA1 SERPINA7 SLC10A2 SLC16A3 SLC29A1 SLC9A5 SOCS1 SOX2 SRD5A2 STC2 TACSTD2 TDRD1 TEX14 TGFA THBS1 TMCC2 TMPRSS5 TNXB TRIM10 TRPC4 TUBB4A TXNRD2 UGT2B28
UMPS USP7 ZBTB7A ZNF610 ZP2 ZZEF1
